Gene list: negative regulation of axon guidance
Species: Homo sapiens
Database: Harmonizome dataset GO Biological Process Annotations 2015
Description: Any process that stops, prevents or reduces the frequency, rate or extent of axon guidance. (Gene Ontology, GO_1902668)
Link: http://amigo.geneontology.org/amigo/term/GO:1902668
Set type: biological process

Genes (11):
NRP1, PLXNA3, PTPRO, SEMA3A, SEMA3F, SEMA5A, SLIT1, SLIT2, WNT3, WNT3A, WNT5A
